Organism: Mus musculus
Source: Enrichr library CellMarker 2024
Set type: marker genes of a cell type
Resource: http://bio-bigdata.hrbmu.edu.cn/CellMarker/

Genes (77):
Naaladl1 Mme Myh7b Crip1 Reg3a Sult1b1 Lpgat1 Creb3l3 Cox7a1 Mep1a Mttp Gstm3 Maf Fabp6 Treh Anxa2 Pmp22 Slc5a1 Gsta4 Plb1 CKMT1B Hsd17b6 Ephx2 Apoa4 Cyb5b
Krt20 Dhrs1 Muc3a Enpep Tmigd1 Xpnpep2 Aldob Slc34a2 Vnn1 Slc13a1 Lct OCM2 Gpd1 Chkb Slc51b Apoc3 Retsat Xpnpep1 Anpep Phgr1 Ms4a10 Sord Myo15b Neu1 Cyb5r3
Acsl5 Dhcr24 Slc2a2 Ugdh Ceacam20 Aoc1 Kdm5a Slc25a16 Arf6 Ace Prap1 Dpep1 Slc7a9 Aspa Aldh1a1 Nudt4 Fabp1 Cubn Nostrin Slc51a Khk Plpp1 Cndp2 Plec Gsta1
Scp2 Fam151a

Gene set: Enterocyte Small Intestine Mouse
